Organism: Homo sapiens
Source: ChEA3 tissue library, cervix
Content: genes co-expressed with the factor in samples of this tissue

Co-expressed genes (300):
SLBP TPM3 CDCA4 MEST LHX6 JPT2 SOX17 YWHAB PERP EIF2S2 PPP1CA YWHAE RAB14 PORCN ENOPH1 NDFIP2 SERPINB5 RP11-111F5.2 FKBP1A GPR39 E2F7 ANXA2 PLEK2 ACTB METAP1
OCIAD2 FBXO45 AC005336.4 THAP10 UBE2K PSME3 PGAM1 LHX1 HMCES LRRC59 NAA50 UBE2R2 DCAF12 SUMO3 VAPB PTGES3 HNRNPD CCNA2 HNRNPA1P33 DSG2 RAB7A CAP1 TUBAL3 YKT6 SZRD1
RGS20 MYH16 YWHAQ UAP1 EIF2S1 TCF19 STK24 EFNB2 MRPL3 RRM2 PPIL1 PREP HMGA1P1 STK39 HNRNPA1P8 ANP32B ACTL6A BTC HNRNPUL2 GJB3 PRKCQ RP1-95L4.4 FLRT3 TMEM121 COMMD7
HOOK1 FAM3C2P SLITRK6 RHOD PMS2P10 YWHAZ PSMC1P9 F3 TOMM34 STK24P1 POPDC3 ALCAM CLDN7 BP-21201H5.1 MAPKAP1 BIK STRAP ARB2BP PRPF4 BEX2 RP11-641D5.1 EIF4H AL022067.1 RP11-312J18.5 PPIAP9
HSPE1-MOB4 NXT1 S100A16 CGB8 CCDC68 STAU1 RAB38 KPNA3 CKAP2 TPX2 RSPO4 QRFPR MATN3 TIGD4 ANXA10 ACTG1P11 ACTG1P2 ZNF229 BNIP3P11 NUDT15 PIP4K2C EEF1A1P1 PSMC1 TSPAN1 DCK
SERP1 GSTP1 S100A14 DCBLD2 SERINC2 ZNF732 CTSV RPS26P4 NPBWR1 PDLIM1 TGFA BAIAP2L2 GABRA5 ASIC2 CDKN3 TGFBI ANXA2P1 ALOXE3 IFT52 MRPL30P1 ADGRF4 RP11-343C2.11 ANXA3 DSTN THOC3
ESX1 NMU RIPPLY2 EPCAM MRGPRX3 CDS1 PTBP3 ZBED2 ARPP19 AC008522.1 KCNQ5 KRT19P1 GLO1 RAB10 GPR180 STEAP1B GINS1 HSPE1P3 GPAT2 ARF6 BCRP4 RP11-83M16.3 COL22A1 STYK1 UBE2D2
CMAS LL0XNC01-221F2.2 PPP1R14C LDHAP5 ANP32A PAK2 RPL5P9 LAMC2 EMB FGFBP1 TTLL11 DEPDC1B EEF1A1P27 RP11-550F7.1 NETO1 LAMA3 OVOL2 PSMC1P1 ITGA6 CENPH POLE3 PGAP4 STEAP1 ERH NKX1-2
GPR19 PLS1 AURKA SH2D5 ZNF204P PRR18 SORCS3 CDHR1 GS1-44D20.1 HNRNPA1P26 MELK ALKBH8 KDF1 HMGA2 C18orf54 GNPNAT1 GALNT3 GYG1P1 FERMT1 BNC1 EVA1A ARCN1 GYG1P3 OR2W3 FAM120A
LNX2 USP14 RP11-402P6.12 KHSRPP1 KAT14 BEX1 CDK6 BMS1P15 NKX2-4 RMI1 CLDN1 CTC-454I21.3 EIF5A LYPLA2 SOX9 SET RAD23B CDK2AP2 RP11-1166P10.1 ANKRD20A10P S100A10 RPL7AP28 OLA1 BLCAP SLC9A1
RP11-665C16.9 BNIP3P17 UBE2G1 CSE1L TEX30 MYO1B MTFR2 AC087762.1 TRNP1 TOMM22 CDH3 GID8 C1orf116 PSMD2 ALDH1A3 P2RY2 HNRNPK CDC50B IGFBPL1 CORO1C FST CST6 DUX4L34 CPOX PPP2CA
RP11-73M18.2 ARL6 TMEM125 CDC42 EEF1A1P7 TMA16P1 PARL GCK KRT7 S100A2 PPP1R8 RP11-1378G18.1 PPIAL4C PTHLH GAR1 ARMC10P1 APCDD1L NHLRC1 INPP4B MAPRE1 MZT1 NAA20 CPNE4 VDAC3 ARHGEF35

Transcription factor: TFDP1 (transcription factor Dp-1)
